microRNA set: GO0051380 norepinephrine binding
Species: Mus musculus
Database: miEAA, miRWalk GO mature

microRNAs (1):
mmu-let-7b-5p
